Organism: Homo sapiens
Source: Probes & Drugs

Targets (9):
- ALDH1A1 (aldehyde dehydrogenase 1 family member A1): biochemical pActivity 4.42
- DNAB: biochemical pActivity 5.32
- ERVW-1 (endogenous retrovirus group W member 1, envelope): biochemical pActivity 4.65
- FFP: biochemical pActivity 4.4
- FTL (ferritin light chain): biochemical pActivity 4.35
- POLB (DNA polymerase beta): biochemical pActivity 4.4
- RAD51 (RAD51 recombinase): biochemical pActivity 5.04
- SKA: biochemical pActivity 5.54
- USP2 (ubiquitin specific peptidase 2): biochemical pActivity 4.55

Compound: PD233416
